Organism: Canis lupus familiaris
Source: Gene Ontology annotations
Aspect: molecular function
Evidence codes: IEA electronic annotation

Genes annotated directly (3):
- SNAP23 (synaptosome associated protein 23): contributes to, IEA
- STX11 (syntaxin 11): contributes to, IEA
- VAMP4 (vesicle associated membrane protein 4): contributes to, IEA

Further genes annotated to more specific terms (36):
A0A8I3N4W0 A0A8I3NYT3 A0A8I3RTL1 A0A8I3RU45 A0A8I3S4Q3 ATL1 ATL2 BET1L BNIP1 GOSR1 GOSR2 LOC119866770 SNAP25 SNAP29 SNAP47 STX10 STX12 STX16 STX17 STX18 STX19 STX1A STX1B STX2 STX3
STX4 STX5 STX6 STX7 STX8 USE1 VAMP7 VAMP8 VTI1A VTI1B YKT6

GO term: fusogenic activity
The activity of joining two lipid bilayers to form a single membrane.
Identifier: GO:0140522
Parent terms: is a molecular_function
Child terms with annotated genes: SNAP receptor activity (37); GTPase-dependent fusogenic activity (2)
